# PID_RAC1_REG_PATHWAY

Organism: Rattus norvegicus
Source: MSigDB C2, Enrichment Map gene sets
Note: members projected from human orthologs

Genes (31):
- Abi1 (abl-interactor 1)
- Abr (ABR activator of RhoGEF and GTPase)
- Arhgap1 (Rho GTPase activating protein 1)
- Arhgap17 (Rho GTPase activating protein 17)
- Arhgap9 (Rho GTPase activating protein 9)
- Arhgdia (Rho GDP dissociation inhibitor alpha)
- Arhgef2 (Rho/Rac guanine nucleotide exchange factor 2)
- Arhgef25 (Rho guanine nucleotide exchange factor 25)
- Arhgef6 (Rac/Cdc42 guanine nucleotide exchange factor 6)
- Arhgef7 (Rho guanine nucleotide exchange factor 7)
- Bcr (BCR activator of RhoGEF and GTPase)
- Def6 (DEF6 guanine nucleotide exchange factor)
- Dock2 (dedicator of cytokinesis 2)
- Dock6 (dedicator of cytokinesis 6)
- Elmo1 (engulfment and cell motility 1)
- Eps8 (EGFR pathway substrate 8, signaling adaptor)
- Kalrn (kalirin, RhoGEF kinase)
- Ngef (neuronal guanine nucleotide exchange factor)
- Prex1 (phosphatidylinositol-3,4,5-trisphosphate-dependent Rac exchange factor 1)
- Rac1 (Rac family small GTPase 1)
- Racgap1 (Rac GTPase-activating protein 1)
- Ralbp1 (ralA binding protein 1)
- Rap1gds1 (Rap1 GTPase-GDP dissociation stimulator 1)
- Rasgrf2 (RAS protein-specific guanine nucleotide-releasing factor 2)
- Sos1 (SOS Ras/Rac guanine nucleotide exchange factor 1)
- Spata13 (spermatogenesis associated 13)
- Tiam1 (TIAM Rac1 associated GEF 1)
- Trio (trio Rho guanine nucleotide exchange factor)
- Vav1 (vav guanine nucleotide exchange factor 1)
- Vav2 (vav guanine nucleotide exchange factor 2)
- Vav3 (vav guanine nucleotide exchange factor 3)
